Relations of Homo sapiens SLC16A9 in MSigDB transcription factor motif sets, through Pathway Commons

SLC16A9 has its expression controlled by ALX1; HNF1A; LEF1; PITX2; TRAF4.